Relations of Homo sapiens PAAF1 in curated interaction databases, through Pathway Commons

PAAF1 interacts with ABCF1 (BioGRID) [PMID 35831314]; ABRAXAS2 (IntAct) [PMID 19214193]; ADRM1 (BioGRID) [PMID 26186194, 27114451, 33961781, 35831314]; ALDH16A1 (IntAct/BioGRID) [PMID 17353931]; ANXA7 (IntAct/BioGRID) [PMID 21900206]; BABAM1 (IntAct) [PMID 19214193]; BAG1 (BioGRID) [PMID 33961781]; CAPZB (BioGRID) [PMID 35831314]; CARM1 (BioGRID) [PMID 35831314]; CCDC6 (BioGRID) [PMID 22863883]; CCDC92 (BioGRID) [PMID 33961781]; COPS2 (IntAct) [PMID 19214193]; COPS3 (IntAct) [PMID 19214193]; COPS4 (IntAct) [PMID 19214193]; COPS5 (IntAct) [PMID 19214193]; COPS6 (IntAct) [PMID 19214193]; COPS7A (IntAct) [PMID 19214193]; COPS8 (IntAct) [PMID 19214193]; DDB1 (IntAct) [PMID 19214193]; DERA (IntAct/BioGRID) [PMID 17353931]; EGLN3 (BioGRID) [PMID 26972000]; ELP2 (BioGRID) [PMID 22863883]; FADS1 (IntAct/BioGRID) [PMID 17353931]; GPHN (BioGRID) [PMID 22863883]; HDAC1 (BioGRID) [PMID 22863883].
PAAF1 interacts with HNF4A (BIND) [PMID 14988562]; HUWE1 (IntAct) [PMID 19214193]; KTN1 (BioGRID) [PMID 35831314]; MON2 (BioGRID) [PMID 22863883]; PABPN1 (BioGRID) [PMID 35831314]; PHETA1 (BioGRID) [PMID 33961781]; POLR2E (BioGRID) [PMID 22863883]; PPP4R2 (BioGRID) [PMID 22863883]; PRKD2 (BioGRID) [PMID 30652415]; PRKN (BioGRID) [PMID 23503661, 35256949]; PSMA1 (BioGRID) [PMID 15831487, 35831314]; PSMA2 (BioGRID) [PMID 19193609, 35831314]; PSMA3 (BioGRID) [PMID 35831314]; PSMA4 (BioGRID) [PMID 35831314]; PSMA5 (BioGRID) [PMID 35831314]; PSMA6 (BioGRID) [PMID 35831314]; PSMA7 (IntAct/BioGRID) [PMID 19214193, 35831314]; PSMB1 (BioGRID) [PMID 35831314]; PSMB3 (BioGRID) [PMID 35831314]; PSMB4 (BioGRID) [PMID 35831314]; PSMB5 (BioGRID) [PMID 35831314]; PSMB6 (BioGRID) [PMID 35831314]; PSMB7 (BioGRID) [PMID 35831314]; PSMB8 (BioGRID) [PMID 35831314]; PSMC1 (IntAct/BioGRID/HPRD) [PMID 15831487, 17353931, 19214193, 26496610, 33961781, 35831314].
PAAF1 interacts with PSMC2 (IntAct/BioGRID) [PMID 15831487, 17353931, 19214193, 28539385, 33961781, 35271311 and 1 more]; PSMC3 (IntAct/BioGRID) [PMID 15831487, 17353931, 19214193, 33961781, 35271311, 35831314]; PSMC4 (IntAct/BioGRID/HPRD) [PMID 15831487, 17353931, 19214193, 28514442, 33961781, 35271311 and 1 more]; PSMC5 (IntAct/BioGRID) [PMID 15831487, 17353931, 19214193, 19490896, 28292943, 28514442 and 3 more]; PSMC6 (IntAct/BioGRID/HPRD) [PMID 15831487, 17353931, 35831314]; PSMD1 (IntAct/BioGRID) [PMID 17353931, 19214193, 35271311, 35831314]; PSMD10 (IntAct/BioGRID) [PMID 17353931, 19214193, 19490896, 26344197, 33961781, 35271311 and 1 more]; PSMD11 (IntAct/BioGRID) [PMID 17353931, 19214193, 35271311, 35831314]; PSMD12 (IntAct/BioGRID) [PMID 17353931, 19214193, 33961781, 35271311, 35831314]; PSMD13 (BioGRID) [PMID 33961781, 35271311, 35831314]; PSMD14 (IntAct/BioGRID) [PMID 17323924, 17353931, 19214193, 26344197, 28539385, 35530310 and 1 more]; PSMD2 (IntAct/BioGRID) [PMID 17353931, 19214193, 33961781, 35271311, 35831314]; PSMD3 (IntAct/BioGRID) [PMID 17353931, 19214193, 33961781, 35271311, 35831314]; PSMD4 (BioGRID) [PMID 27114451, 33961781, 35831314]; PSMD5 (IntAct/BioGRID) [PMID 19214193, 26344197, 33961781]; PSMD6 (IntAct/BioGRID) [PMID 17353931, 19214193, 35271311, 35831314]; PSMD7 (IntAct/BioGRID) [PMID 17353931, 19214193, 26186194, 26344197, 28514442, 33961781 and 2 more]; PSMD8 (IntAct/BioGRID) [PMID 15831487, 17353931, 35831314]; PSMD9 (BioGRID) [PMID 35271311]; PTPN1 (BioGRID) [PMID 35831314]; PTPN2 (BioGRID) [PMID 28675297]; RNF20 (IntAct) [PMID 19214193]; RPN2 (BioGRID) [PMID 36168628]; SEM1 (IntAct/BioGRID) [PMID 24811749, 35271311]; SSH3 (BioGRID) [PMID 35831314].
PAAF1 interacts with SUPT6H (BioGRID) [PMID 22316138]; TENT5B (BioGRID) [PMID 33961781]; TK1 (IntAct/BioGRID) [PMID 21900206]; TRIM67 (BioGRID) [PMID 36215168]; UBLCP1 (IntAct/BioGRID) [PMID 27880917, 28539385]; UCHL5 (IntAct/BioGRID) [PMID 19615732, 26186194, 28514442, 33961781]; USP14 (BioGRID) [PMID 30425250]; USP9Y (IntAct) [PMID 19214193]; VASP (BioGRID) [PMID 22863883]; VCP (BioGRID) [PMID 35831314]; WASHC2A (BioGRID) [PMID 22863883]; ZFAND2B (IntAct/BioGRID) [PMID 26186194, 28514442, 33961781]; ZRANB1 (BioGRID) [PMID 33853758, 35944360].